# GOBP_REGULATION_OF_KETONE_METABOLIC_PROCESS

Organism: Mus musculus
Source: MSigDB 2026.2.Mm, GO biological process

regulation of ketone metabolic process

Members (167):
Acadvl, Cnr1, Fabp1, Wnt4, Lpgat1, Pdk4, Pibf1, Trib3, Bglap2, Akt1, Rdh1, Rdh19, Mir199a-2, Sirt1, Cd74, Dkk3, Pla2g4a, Tpk1, Avp, Fgfr4, Stard4, Prkg1, Slc45a3, Pparg, Mlxipl,
Prmt3, Scap, Bmp2, Dkkl1, Ces1a, Ces1f, Gdf15, Insig2, Angptl4, Acacb, Rdh16f2, Malrd1, Agt, Pdk2, Nucb2, Kif12, Ces1g, Sirt5, Abcb11, Eif2ak3, Plin3, Acadl, Nfe2l1, Clcn2, Mlycd,
Apoc1, Cpt1a, Elovl5, Srebf1, Dab2, Twist1, Tysnd1, Pdp1, Nr1d1, Klhl25, Dgkq, Ncor1, Rdh9, Adck2, Acsl4, C1qtnf2, Nme2, Pdk1, Cop1, Fmo2, Star, Sox9, Fmo1, Mid1ip1, Fabp5,
Bglap, Ceacam1, Nme1, Avpr1a, Fmo4, Rgn, Pdpr, Anxa1, Abcd2, Ceacam2, Bmp5, H6pd, Gpihbp1, Mfsd2a, Mtln, Cmtm2a, Irs2, Obp2a, Ppara, Mapk9, Rest, Kcnma1, Creb1, Wdtc1, Sirt4,
Plaa, Apoa4, Dcaf5, Ppard, Pgk1, Prox1, Irs1, Ins1, Gprc6a, Nr1h3, Akt2, Slc22a13, Plin5, Pptc7, Gk, Dgat1, Hnf4a, Brca1, Fabp3, Ppargc1a, Ces1e, Appl2, Rdh10, Erfe, Ubr4,
Ankrd26, Nr1h2, Egr1, Pla2g3, Kat2b, Ptgs2, Cyp7a1, Prkag2, Cav1, Apoc2, Fgf15, Gip, Erlin2, Ins2, Apoa5, Dgat2, Sirt2, Bckdk, Trex1, Mtor, Rdh16, Etfbkmt, Edn1, Lonp2, Apoc3,
Mir214, Abcd1, Bmp6, Insig1, Adipoq, Snca, Fancd2os, Ghsr, Edn2, Ncor2, Pdk3, Eif6, Erlin1, Ggcx, Acsl5, Pank2, Il1b

Exact source: GO:0010565
